# Loin pain hematuria syndrome

Organism: Homo sapiens
Source: Enrichr library Rare Diseases AutoRIF ARCHS4 Predictions
Set type: genes associated with a disease
Resource: https://amp.pharm.mssm.edu/geneshot/

Genes (200):
ABCC1, ABL1, ACADVL, ACIN1, ACTN1, ACTN4, AKT1, ANAPC2, ANO6, ANPEP, ANXA11, AP1B1, APH1A, APLP2, ARHGEF2, ATRN, ATXN2L, BAG6, BLTP2, CALR, CAPN1, CAPNS1, CAPZB, CAVIN1, CDC42BPB,
CEBPA, CERS2, CHPF2, CIC, CLCN7, CLPTM1, COL18A1, COL4A2, CPSF1, CPT1A, CRTAP, CTDSP1, CTDSP2, CTNND1, CYB5R3, CYFIP1, DAB2, DAP, DNM2, ECE1, EGFL7, EHD2, EIF4G1, ELF4, EML3,
ENG, EPAS1, ERF, ESAM, ESYT1, ESYT2, ETS2, FBRS, FLII, FLNA, FURIN, GAA, GAK, GALNT2, GANAB, GCN1, GNA11, GNA12, GNA15, GNAI2, GRAMD4, H6PD, HDLBP, HNRNPUL1, HSPG2,
IL13RA1, INF2, INPPL1, INTS1, ISY1-RAB43, KDM5C, KHNYN, KIAA2013, LAMB1, LAMB2, LAMC1, LAMP1, LASP1, LENG8, LGALS3BP, LMNA, LRP1, LRP10, LRP5, LRRC32, LRRC59, MACROH2A1, MAN2C1, MAP3K11, MAPKAPK2,
MED15, MGAT1, MGAT4B, MINK1, MOGS, MYH9, MYO15B, MYO1C, MYO9B, NAGLU, NCOR2, NDST1, NID1, NOMO1, NOMO2, NOP9, NOTCH1, NPLOC4, NUCB1, P4HB, PACSIN2, PBX2, PDIA3, PEAR1, PHRF1,
PIEZO1, PLCB3, PLXNB2, PLXND1, PNPLA6, PPM1F, PPP1R12C, PPP6R1, PRKCSH, PRRC2A, PTBP1, PTK7, PTTG1IP, PXDC1, RAB5C, REXO1, RP11-958N24.1, RPS6KA4, RRBP1, RUSF1, SCAF1, SDF4, SEC61A1, SELENON, SELENOP,
SEPTIN9, SERPINB6, SH3TC1, SHC1, SLC12A4, SLC17A9, SLC38A10, SLC39A7, SLC4A2, SLC5A9, SMG5, SNX33, SORBS3, STIM1, STRN4, SUPT6H, SURF4, SZRD1, TAGLN2, TAOK2, TBC1D2B, TBC1D9B, TFE3, TGFB1, TGFBR2,
TGOLN2, TJP2, TLN1, TM9SF4, TMBIM1, TMEM214, TMEM259, TNFRSF1A, TNRC18, TNS3, TPM4, TPP1, TTC7A, TTYH3, U2AF2, UBA7, UBR4, UPF1, VCL, WDR1, WDR81, ZC3H7B, ZDHHC5, ZSWIM8, ZYX
